# o-Cresolphthalein CTD 00000527

Organism: Homo sapiens
Source: Enrichr library DSigDB
Set type: genes related to a drug: targets, kinase assay hits, perturbation signatures and literature links
Resource: http://tanlab.ucdenver.edu/DSigDB/DSigDBv1.0/

Genes (11):
ADAM17 AKR1C1 AKR1C2 AKR1C3 AKR1C4 BAZ2B GFER GPR55 KCNK9 NR1I3 POLB
